Organism: Homo sapiens
Source: MSigDB 2026.2.Hs, GO biological process

Members (18):
CTNNB1, RAB1A, SLC2A10, CCL19, IGF1, SOAT1, IL33, RAB1B, ABCA2, MIR181B1, RAMP1, CCL21, RAB1C, PLCB1, CHP1, RECK, TCF7L2, PXYLP1

Gene list: GOBP_POSITIVE_REGULATION_OF_GLYCOPROTEIN_METABOLIC_PROCESS
positive regulation of glycoprotein metabolic process
Exact source: GO:1903020
